ELMO1 (Homo sapiens): relations recorded in curated interaction databases

ELMO1 interacts with ADGRB1 (IntAct/DIP/BioGRID) [PMID 17960134, 21930703]; ADGRB3 (BioGRID) [PMID 21930703]; AKT1 (HPRD) [PMID 15247908]; ANXA2 (IntAct) [PMID 30853625]; APBB1 (BioGRID) [PMID 29615491]; ARHGEF16 (BioGRID) [PMID 26882976]; ARL4A (BioGRID) [PMID 21930703]; ATG16L1 (BioGRID) [PMID 30196744]; BAG3 (BioGRID) [PMID 23824909]; CALML3 (IntAct/BioGRID) [PMID 26186194, 28514442, 33961781]; CASS4 (IntAct) [PMID 31413325]; CDC27 (BioGRID) [PMID 26882976]; CRK (BioGRID) [PMID 33961781]; CRKL (BioGRID) [PMID 33961781]; DOCK1 (BIND/IntAct/DIP/BioGRID/HPRD) [PMID 11595183, 12134158, 15247908, 15723800, 16495483, 17960134 and 9 more]; DOCK2 (BIND/IntAct/DIP/BioGRID) [PMID 14737186, 15723800, 21930703]; DOCK3 (IntAct/BioGRID) [PMID 21930703, 26186194, 28514442, 32203420, 33961781]; DOCK4 (IntAct/BioGRID) [PMID 21930703, 26186194, 28514442, 33961781]; DOCK5 (IntAct/BioGRID) [PMID 21930703, 26186194, 28514442, 32203420, 33961781]; ELMO2 (IntAct/BioGRID) [PMID 17960134, 26186194, 28514442, 33961781]; ELMO3 (IntAct/BioGRID) [PMID 28514442, 33961781]; FGD1 (HPRD) [PMID 12134158]; GNB2 (IntAct) [PMID 23706742]; GRIN1 (BioGRID) [PMID 33961781]; HCK (IntAct/BioGRID/HPRD) [PMID 12029088].
ELMO1 interacts with JMJD6 (BIND) [PMID 14645848]; MED31 (IntAct/BioGRID) [PMID 26186194, 28514442, 33961781]; NTRK1 (BioGRID) [PMID 25921289]; NUAK1 (BioGRID) [PMID 33961781]; PIK3CA (IntAct) [PMID 34591642]; POMGNT2 (BioGRID) [PMID 33961781]; PTGS2 (BioGRID) [PMID 20732417]; RAC1 (IntAct/DIP) [PMID 14737186, 15247908, 15723800]; RAC2 (DIP) [PMID 14737186]; RHOG (BIND/IntAct/BioGRID/HPRD) [PMID 12879077, 15620647, 21930703, 33513601]; TRIM54 (IntAct/BioGRID) [PMID 25416956]; TRIM67 (BioGRID) [PMID 36215168]; TTC19 (BioGRID) [PMID 26186194]; USP4 (IntAct/BioGRID) [PMID 26186194, 28514442, 33961781]; ZNF398 (IntAct/BioGRID) [PMID 25416956, 26186194, 28514442, 31515488, 33961781].
ELMO1 is in a complex with CRK (CORUM) [PMID 16025104]; DOCK1 (CORUM) [PMID 12134158, 16025104]; DOCK2 (CORUM) [PMID 12134158]; RAC1 (CORUM) [PMID 12134158].